SND1 (Homo sapiens): relations recorded in curated interaction databases

SND1 interacts with AAR2 (BioGRID) [PMID 28515276]; AASS (BioGRID) [PMID 31536960]; AATF (BioGRID) [PMID 31363146]; ACTR1B (BioGRID) [PMID 17632523]; AGR2 (BioGRID) [PMID 30575818]; AGRN (BioGRID) [PMID 29872149]; AIMP1 (IntAct/BioGRID) [PMID 27173435]; AKAP9 (BioGRID) [PMID 17632523]; ALDH16A1 (BioGRID) [PMID 31536960]; ANLN (BioGRID) [PMID 31586073]; ANO7 (BioGRID) [PMID 32176628]; ANXA5 (IntAct/BioGRID) [PMID 27173435]; APP (BioGRID) [PMID 21832049]; ARFGAP1 (BioGRID) [PMID 33961781]; ARHGAP24 (BioGRID) [PMID 36168627]; ARMC5 (BioGRID) [PMID 35687106]; ASXL1 (BioGRID) [PMID 32683582]; ATG16L1 (BioGRID) [PMID 30196744]; ATP1A1 (BioGRID) [PMID 35681168]; ATP5F1C (BioGRID) [PMID 31536960]; ATP5PB (BioGRID) [PMID 31536960]; BAG1 (BioGRID) [PMID 34428256]; BAP1 (BioGRID) [PMID 35446349]; BCAP31 (BioGRID) [PMID 31536960]; BCAR1 (IntAct) [PMID 28007913].
SND1 interacts with BCL2L13 (BioGRID) [PMID 31536960]; BDH2 (BioGRID) [PMID 33961781]; BGLT3 (BioGRID) [PMID 32347575]; BIRC3 (BioGRID) [PMID 30948266]; BRCA1 (BioGRID) [PMID 26831064]; BRD4 (BioGRID) [PMID 32416067]; BRF1 (BioGRID) [PMID 30413534]; CAND1 (IntAct/BioGRID) [PMID 21145461]; CANX (IntAct/BioGRID) [PMID 29568061]; CAPRIN1 (BioGRID) [PMID 29395067]; CCDC8 (BioGRID) [PMID 24711643]; CCNF (BioGRID) [PMID 33729478, 36114006]; CCT7 (BioGRID) [PMID 31536960]; CD274 (BioGRID) [PMID 32941674]; CDH1 (BioGRID) [PMID 25468996]; CDK2 (BioGRID) [PMID 21319273]; CFTR (IntAct) [PMID 36012204]; CHD3 (BioGRID) [PMID 28977666]; CIT (BioGRID) [PMID 31586073]; CKAP4 (BioGRID) [PMID 34079125]; CNOT1 (IntAct/BioGRID) [PMID 26496610]; CORO1C (BioGRID) [PMID 31536960]; CPNE3 (IntAct/BioGRID) [PMID 27173435]; CPSF6 (IntAct/BioGRID) [PMID 27173435]; CREBBP (BioGRID/HPRD) [PMID 15695802].
SND1 interacts with CRNN (IntAct/BioGRID) [PMID 27173435]; CS (IntAct/BioGRID) [PMID 27173435]; CSNK2A1 (IntAct/BioGRID) [PMID 22113938]; CTBP1 (IntAct) [PMID 31041561]; CTIF (BioGRID) [PMID 33783327]; CTNNB1 (BioGRID) [PMID 31536960]; CUL3 (IntAct/BioGRID) [PMID 21145461]; CUL7 (BioGRID) [PMID 24711643]; CYLD (BioGRID) [PMID 27591049]; DDRGK1 (BioGRID) [PMID 32807901]; DDX3X (BioGRID) [PMID 22863883]; DHX9 (BioGRID) [PMID 16914450]; DLAT (BioGRID) [PMID 31536960]; DLD (IntAct/BioGRID) [PMID 29128334]; DLST (IntAct/BioGRID) [PMID 29128334]; DNAJC1 (BioGRID) [PMID 33957083]; DNAJC25 (BioGRID) [PMID 33957083]; DNAJC8 (IntAct/BioGRID) [PMID 27173435]; ECHS1 (IntAct/BioGRID) [PMID 27173435]; EFTUD2 (BioGRID) [PMID 28515276]; EIF3CL (BioGRID) [PMID 22863883]; EIF5B (IntAct/BioGRID) [PMID 27173435]; ELOVL5 (BioGRID) [PMID 34079125]; EMC4 (BioGRID) [PMID 27342126]; EMD (BioGRID) [PMID 34079125].
SND1 interacts with ENTR1 (BioGRID) [PMID 29395067]; EP300 (BioGRID) [PMID 33742100]; EPRS1 (BioGRID) [PMID 31536960]; ESR1 (IntAct/BioGRID) [PMID 20348541, 31527615]; ESR2 (IntAct/BioGRID) [PMID 21182203, 29509190]; EZH2 (BioGRID) [PMID 36517590]; FAM221B (BioGRID) [PMID 33961781]; FAS (BioGRID) [PMID 34917906]; FGFR1 (IntAct/BioGRID) [PMID 31980649, 35384245]; FKBP8 (BioGRID) [PMID 32877691]; FLOT1 (BioGRID) [PMID 17632523]; FMR1 (IntAct) [PMID 32525608]; FN1 (IntAct/BioGRID) [PMID 19738201]; FZR1 (BioGRID) [PMID 33306668]; G3BP1 (IntAct/BioGRID) [PMID 20643132, 29395067]; G3BP2 (BioGRID) [PMID 35271311]; GFM1 (BioGRID) [PMID 31536960]; GJA1 (BioGRID) [PMID 35391932]; GLDC (BioGRID) [PMID 34244482]; GORASP1 (BioGRID) [PMID 34079125]; GPI (IntAct/BioGRID) [PMID 27173435]; GRWD1 (BioGRID) [PMID 29991511]; GSK3B (BioGRID) [PMID 30711629]; GTF2E1 (BioGRID/HPRD) [PMID 7651391]; GTF2E2 (BioGRID/HPRD) [PMID 7651391].
SND1 interacts with H2AX (IntAct/BioGRID) [PMID 24981860]; HADHA (BioGRID) [PMID 31536960]; HEXIM1 (BioGRID) [PMID 29845934]; HLA-B (IntAct) [PMID 17353931]; HNF4A (BIND) [PMID 14988562]; HNRNPC (IntAct/BioGRID) [PMID 30021884]; HNRNPM (BioGRID) [PMID 22939629]; HNRNPR (BioGRID) [PMID 22939629]; HNRNPU (IntAct/BioGRID) [PMID 22863883, 22939629, 26496610]; HOXA1 (IntAct/BioGRID) [PMID 21653829]; HSP90AA1 (BioGRID) [PMID 31536960]; HSP90AB1 (BioGRID) [PMID 31536960]; HSPA1A (BioGRID) [PMID 32687490]; HSPA1B (BioGRID) [PMID 32687490]; HSPA7 (BioGRID) [PMID 32687490]; HSPA8 (BioGRID) [PMID 32687490]; HULC (BioGRID) [PMID 32572027]; HUWE1 (BioGRID) [PMID 25147182]; IDH2 (IntAct/BioGRID) [PMID 27173435]; IFI16 (BioGRID) [PMID 31665637]; IGF1R (IntAct/BioGRID) [PMID 35384245]; IKBKE (IntAct/BioGRID) [PMID 17353931]; ILF2 (BioGRID) [PMID 22939629]; ILF3 (BioGRID) [PMID 31536960]; ISG15 (BioGRID) [PMID 33024031].
SND1 interacts with ITGA4 (BioGRID) [PMID 22623428]; JUN (IntAct) [PMID 25609649]; KIF14 (BioGRID) [PMID 31586073]; LARP4B (BioGRID) [PMID 29395067]; LGALS9 (BioGRID) [PMID 31995728]; LIN28A (BioGRID) [PMID 24778252]; LINC00624 (BioGRID) [PMID 32869873]; LMBR1L (BioGRID) [PMID 31073040]; LOXL2 (BioGRID) [PMID 31409639]; LRPPRC (BioGRID) [PMID 31536960]; LRRC59 (BioGRID) [PMID 32788342, 34079125]; LZTR1 (IntAct/BioGRID) [PMID 20211142]; MAB21L2 (IntAct/BioGRID) [PMID 30833792]; MAK (IntAct/BioGRID) [PMID 21988832]; MAP1LC3B (BioGRID) [PMID 33545068]; MAPRE1 (BioGRID) [PMID 34079125]; MAPT (IntAct) [PMID 26269332, 35063084]; MAX (IntAct/BioGRID) [PMID 24981860]; MCFD2 (BioGRID) [PMID 31536960]; MCM2 (BioGRID) [PMID 25963833]; MDM2 (BioGRID) [PMID 24798327]; METTL14 (BioGRID) [PMID 36597993]; MEX3B (BioGRID) [PMID 29395067]; MFSD10 (BioGRID) [PMID 17632523]; MMP28 (BioGRID) [PMID 26186194, 33961781].
SND1 interacts with MRPL12 (IntAct/BioGRID) [PMID 27173435]; MTDH (IntAct/BioGRID) [PMID 22199357, 24981741, 28514442, 33961781, 34591612]; MYB (BioGRID/HPRD) [PMID 8756344, 9809063]; MYBBP1A (BioGRID) [PMID 22939629]; MYBL2 (HPRD) [PMID 11259168]; MYC (BioGRID) [PMID 29467282, 36424410]; MYL12B (IntAct/BioGRID) [PMID 27173435]; NAA40 (BioGRID) [PMID 33916271]; NANS (IntAct/BioGRID) [PMID 27173435]; NDN (IntAct/BioGRID) [PMID 32529326]; NENF (BioGRID) [PMID 22939629]; NFX1 (BioGRID) [PMID 31059266]; NPM1 (IntAct/BioGRID) [PMID 26496610, 35271311]; NR2C2 (BioGRID) [PMID 30463901]; NTRK1 (BioGRID) [PMID 25921289]; NUDCD1 (IntAct) [PMID 29021621]; NUP43 (BioGRID) [PMID 26912792]; NUPR1 (BioGRID) [PMID 32780723]; OBSL1 (BioGRID) [PMID 24711643]; P4HA1 (BioGRID) [PMID 31536960]; PA2G4 (IntAct/BioGRID) [PMID 27173435]; PAK4 (IntAct) [PMID 29100370]; PARP1 (BioGRID) [PMID 31536960, 35013556]; PDE4B (BioGRID) [PMID 34039624]; PDHA1 (IntAct/BioGRID) [PMID 29128334].
SND1 interacts with PDIA3 (IntAct/BioGRID) [PMID 27173435]; PDPK1 (IntAct/BioGRID) [PMID 20562859]; PHLPP1 (BioGRID) [PMID 33397691]; PIH1D1 (BioGRID) [PMID 28515276]; PIM1 (BioGRID/HPRD) [PMID 9809063]; PINK1 (BioGRID) [PMID 31300519]; PIWIL1 (IntAct/DIP) [PMID 20937909]; PLEKHA4 (BioGRID) [PMID 31091453]; PLS3 (IntAct/BioGRID) [PMID 27173435]; PNPT1 (BioGRID) [PMID 31536960]; POLR2A (BioGRID/HPRD) [PMID 12234934]; PRKAA1 (IntAct/BioGRID) [PMID 20562859]; PRKCZ (IntAct/BioGRID) [PMID 32707033]; PRKN (BioGRID) [PMID 35256949, 35509820]; PRMT1 (BioGRID) [PMID 34728620]; PRPF8 (IntAct/DIP/BioGRID) [PMID 17632523]; PRPS2 (BioGRID) [PMID 33961781]; PSMC3 (BioGRID) [PMID 33961781]; PSPC1 (BioGRID) [PMID 35271311]; PTGER4 (IntAct/BioGRID) [PMID 28298427]; PTP4A1 (BioGRID) [PMID 27432908]; PTPN1 (BioGRID) [PMID 32877691]; PYGL (IntAct/BioGRID) [PMID 27173435]; RAPGEF2 (BioGRID) [PMID 25332235]; RARA (BioGRID) [PMID 26496610, 35271311].
SND1 interacts with RBM39 (BioGRID) [PMID 16051665]; RBPJ (BioGRID/HPRD) [PMID 7651391, 9874765, 10644367]; RCHY1 (BioGRID) [PMID 34091597]; RECQL4 (BioGRID) [PMID 29229926]; RNU1-1 (BioGRID) [PMID 17632523]; RNU2-1 (BioGRID) [PMID 17632523]; RNU4-1 (BioGRID) [PMID 17632523]; RNU5A-1 (BioGRID) [PMID 17632523]; RNU6-1 (BioGRID) [PMID 17632523]; ROR2 (IntAct/BioGRID) [PMID 35384245]; RPL10 (IntAct/BioGRID) [PMID 26496610]; RPL19 (BioGRID) [PMID 22939629]; RPL23A (BioGRID) [PMID 22863883]; RPL35 (BioGRID) [PMID 22863883]; RPL4 (BioGRID) [PMID 22939629]; RPN1 (BioGRID) [PMID 22939629]; RPS11 (BioGRID) [PMID 22863883, 35271311]; RPS16 (BioGRID) [PMID 22863883, 35271311]; RPS2 (BioGRID) [PMID 22863883]; RPS20 (BioGRID) [PMID 22939629, 34079125]; RPS24 (BioGRID) [PMID 34079125]; RPS26 (BioGRID) [PMID 22863883]; RPS27 (BioGRID) [PMID 22863883]; RPS3 (BioGRID) [PMID 22939629]; RPS3A (BioGRID) [PMID 22863883].
SND1 interacts with RPS6 (BioGRID) [PMID 22863883]; RPS9 (BioGRID) [PMID 22863883]; SCYL1 (IntAct/BioGRID) [PMID 32707033]; SEC61B (BioGRID) [PMID 34079125]; SEC62 (BioGRID) [PMID 34079125]; SEC63 (BioGRID) [PMID 33957083]; SEM1 (BioGRID) [PMID 24515614]; SEPTIN5 (BioGRID) [PMID 35831314]; SERBP1 (BioGRID) [PMID 33961781, 34079125]; SF3A1 (IntAct/BioGRID) [PMID 27173435]; SF3A3 (IntAct/BioGRID) [PMID 27173435]; SFPQ (BioGRID) [PMID 31536960]; SHMT2 (BioGRID) [PMID 31536960]; SIK3 (BioGRID) [PMID 36736316]; SIRT6 (BioGRID) [PMID 34244565]; SIRT7 (BioGRID) [PMID 22586326]; SLFN11 (BioGRID) [PMID 33863777]; SMNDC1 (BioGRID) [PMID 22939629]; SMURF1 (BioGRID) [PMID 34662580]; SNRNP70 (BioGRID) [PMID 29802200]; SNRPB2 (IntAct/BioGRID) [PMID 27173435]; SNW1 (IntAct/BioGRID) [PMID 10644367, 20467437]; SOD1 (IntAct/BioGRID) [PMID 29128334]; SPINT2 (BioGRID) [PMID 33961781]; SQSTM1 (BioGRID) [PMID 31536960, 33545068, 34079125].
SND1 interacts with SRP19 (BioGRID) [PMID 35271311]; SRP68 (IntAct/BioGRID) [PMID 27173435, 35271311]; SRP9 (BioGRID) [PMID 35271311]; SRSF3 (BioGRID) [PMID 22939629]; SSR1 (BioGRID) [PMID 34079125]; SSR3 (BioGRID) [PMID 22939629]; STAT6 (BioGRID/HPRD) [PMID 12234934, 15695802, 20225206]; STAU1 (BioGRID) [PMID 30948266, 36232890]; STIM1 (BioGRID) [PMID 34079125]; STIP1 (BioGRID) [PMID 33239621]; STX12 (BioGRID) [PMID 35831314]; STX4 (BioGRID) [PMID 34079125]; SUMO2 (BioGRID) [PMID 32786267]; SYNCRIP (BioGRID) [PMID 29395067]; SYT6 (BioGRID) [PMID 33961781]; TARDBP (BioGRID) [PMID 20020773]; TDRD3 (BioGRID) [PMID 26344197]; TFDP1 (IntAct/BioGRID) [PMID 24981860]; TIA1 (IntAct) [PMID 20643132]; TIPARP (BioGRID) [PMID 35439318]; TMPO (BioGRID) [PMID 34079125]; TMT1A (BioGRID) [PMID 34079125]; TOMM22 (BioGRID) [PMID 22939629]; TOP3B (BioGRID) [PMID 29395067, 34709727, 35748872]; TP53 (BioGRID) [PMID 32807901].
SND1 interacts with TRAP1 (IntAct/BioGRID) [PMID 27173435]; TRIM25 (BioGRID) [PMID 29117863]; TRIM28 (BioGRID) [PMID 29955894]; TRIM67 (BioGRID) [PMID 36215168]; TXNDC12 (BioGRID) [PMID 35831314]; TXNDC5 (BioGRID) [PMID 26344197]; U2AF2 (BioGRID) [PMID 26641092]; UBA5 (IntAct/BioGRID) [PMID 20562859]; UBE2I (BioGRID) [PMID 19596686]; UBE2N (IntAct/BioGRID) [PMID 27173435]; UFL1 (BioGRID) [PMID 32807901]; UNK (BioGRID) [PMID 29395067]; USP10 (BioGRID) [PMID 29395067]; USP22 (IntAct/BioGRID) [PMID 19615732]; VCAM1 (IntAct/BioGRID) [PMID 19738201, 22623428]; VCP (BioGRID) [PMID 31536960]; VDAC2 (BioGRID) [PMID 22939629, 31536960]; VIRMA (BioGRID) [PMID 29507755]; WWP1 (BioGRID) [PMID 29635000]; WWP2 (BioGRID) [PMID 31048545]; YAP1 (BioGRID) [PMID 25796446]; ZBTB18 (IntAct) [PMID 35800763]; ZC3H18 (BioGRID) [PMID 29298432]; ZNF207 (IntAct/BioGRID) [PMID 27173435]; ZRANB1 (BioGRID) [PMID 35944360].
SND1 is in a complex with DHX9 (CORUM) [PMID 16914450]; STAT6 (CORUM) [PMID 16914450].